Transcription factor: ZNF232 (zinc finger protein 232)
Species: Homo sapiens
Database: ChEA3 tissue library, urinary
Content: genes co-expressed with the factor in samples of this tissue

Co-expressed genes (300):
MRPS9, MRPS31, POLR1H, MYL6B, RCN1P2, PRKRA, GPN1, LSM1, EEF2KMT, ZC3HC1, RP1-152L7.5, ZNF32, NARS2, MED4, CFAP20, ZNF174, ZDHHC4, MYG1, MED27, NBDY, MRPL36, KCNE5, UNC119B, TCL1B, C16orf46,
PRPF31, KCTD14, ZKSCAN2, MDP1, PSMA2, PSMD7, CWC15, CENPN, ZCCHC18, CCNQ, SMPDL3B, ZNF22, THAP3, RP3-461F17.3, RBFA, SRA1, UCHL3, OVCA2, FAM187A, NTAQ1, KDM4D, CIBAR1, ATG101, UBE2L3, SNAPC5,
POLR1E, RPP38, ZNF57, AASDHPPT, LL22NC03-80A10.6, DDX19B, ANKRD18CP, MNAT1, GPR162, ZNF322, NRN1L, ERCC8, MSH5-SAPCD1, TMEM128, FADD, FKBP4, CSNK2A1, RP11-27I1.4, NDUFV2P1, HOXA9, RP11-795F19.5, ZSCAN32, PABPC5, CBY1, GPS2,
AGAP7P, LRRC75A, GCSHP5, TSTD3P, NUDT7, SAPCD1, TSGA10IP, VMA12, TEX21P, BMS1, RPS4XP16, RP11-23J9.6, CDIPTOSP, MRPS2, RAMAC, RFPL3S, DPH3, TTC4, E2F4, API5, ENHO, GFER, ZNF883, ZCCHC17, SMIM26,
DGUOK, RIOX1, CCL27, OIP5, ADO, MRPS31P4, AC027682.1, EMG1, DNAAF4, RP11-96L14.7, CYP4F25P, GJC3, NOL12, RP1-302G2.5, RP11-104G3.2, EOLA2, SMIM10L2B, NUTF2, HNRNPA1L2, RP11-111F5.5, LINC02881, RP11-343C2.7, C1QTNF9B, FSIP1, AC018804.6,
SLX1B, IGLL3P, REP15, IK, SPNS1, RP11-100G15.10, MBLAC1, PIP4P2, AC009120.3, YAE1, ADSL, GLUD1P2, TBC1D26, NPPA, BRD3OS, SULT1A2, ULK4P3, ATE1OSP, AC213203.1, LA16C-306E5.2, MBL1P, PAIP2, U47924.6, LARP6, RP11-834C11.7,
SPDYE12, EMC9, MMP25, RP11-301M17.1, FAM86FP, RP11-343C2.9, RP11-214K3.25, SRP54-AS1, SYNJ2BP-COX16, SUGT1P1, ZNF705EP, CATSPERZ, AK1, DNAAF19, MRPL46, TMEM18, MIPEPP3, OR7E12P, RAB40AL, USP10, TZMP1, RPS10P2, RP11-262H14.11, SLC25A1P5, RP11-77K12.5,
GS1-259H13.13, RP11-10K17.3, RPL23AP49, NKX6-2, FAM187B2P, RP11-204M4.2, RFPL1, OR7E38P, RNF2P1, TRIM26BP, PSMB3, SMURF2P1, PGBD4P3, BBOF1, FAM86B2, RP11-551L14.8, DEFB109D, CTXN2, FAM86EP, METTL17, COX16, TEX12, OR2A20P, AC016582.2, RP11-213G2.1,
OR6E1P, RP11-50E11.2, ZNF512, AP003419.11, SLC30A5, RP5-937E21.8, RP11-119D9.4, TUBA8, RP3-511B24.5, RP11-108M9.5, RP11-475I24.9, TEN1, XX-FW81066F1.2, RP11-193F5.4, PARG, RP11-195F19.5, GOLGA6L1, CCDC175, PGA5, OR52V1P, CTD-2285G11.1, EEF1DP2, PIGBOS1, DGKK, RP11-369J21.13,
ACOT6, ANKRD62P1, ALX3, AGAP10P, AP002884.2, RPS18P9, INTS12, LEMD1, HOXA10, CCDC74A, LMO7DN, ULK4P1, GLUD1P6, RP11-392E22.5, RP11-157L3.6, PHF24, LAPTM4B, FAM90A1, XXBAC-BPG181B23.6, RP13-210D15.4, RP4-614O4.11, PFN1P3, RP11-73B2.6, BMS1P21, RPS3AP34,
RP11-403I13.9, RPSAP41, RP11-505K9.4, SCAMP1, HSPA14, MISFA, RP11-12A20.13, SULT1A3, WASHC2FP, AC023908.1, H3P4, RNASE3, OR3A3, RP11-407P15.1, RP11-346J10.2, RP11-727A23.1, GFOD3P, KDM8, LBX2, HAUS4, AC090958.5, RP11-605P22.1, RP11-84A14.6, XXBAC-BPG32J3.20, BTNL10P,
TRGV3, CTD-2116N17.1, SERGEF, KRTAP5-2, TRGV1, CTD-2313N18.7, RP1-172H20.4, LIAT1, ST7, AC138028.1, SIGLEC22P, SNAPC5P1, RP11-885B4.2, ASMTL, THTPA, CR848007.2, LGALS9DP, ENPP7P3, GOLGA8M, RP11-119F19.4, CDC123, ESRRAP2, RP11-586K12.13, CYP2G1P, RP5-875O13.6
